Organism: Homo sapiens
Source: Harmonizome dataset Pathway Commons Protein-Protein Interactions
Set type: interacting protein
Association: protein-protein associations from low-throughput or high-throughput protein-protein interaction data
Measurement: association by data aggregation

Genes (568):
AARS1, ABCE1, ACAT1, ACO2, ACP1, ACSM3, ACTC1, ACTN4, ACTR2, ACTR3, ADAMTSL4, AFDN, AGFG1, AIMP2, AK2, AKR7A2, ALDH18A1, ANKHD1, ANKRD17, ANXA1, ANXA2, AP2A1, AP2B1, AP2M1, AP2S1,
APOE, APRT, ARF5, ARL2, ARPC3, ARPC4, ASNS, ATAD3A, ATP5F1A, ATP5F1B, ATP5ME, ATP5PO, ATXN2L, BOLA2, BUB3, BYSL, CACYBP, CAD, CAPN1, CAPNS1, CAPRIN1, CAPZB, CBL, CBX3, CCAR1,
CCT2, CCT3, CCT4, CCT6A, CCT7, CCT8, CD2AP, CDK1, CFL1, CHCHD3, CHD4, CHMP2A, CHMP4B, CIRBP, CLIC1, CLTA, CLTC, CNBP, CNOT1, COASY, CORO1C, CPSF7, CRKL, CSE1L, CSNK1A1,
CSNK2B, CTSD, CTSH, CYCS, DARS1, DAZAP1, DBN1, DDOST, DDX1, DDX17, DDX18, DDX21, DDX39B, DDX3X, DDX42, DDX5, DDX6, DECR1, DHX16, DHX30, DIAPH1, DIMT1, DNAJC7, DNM2, DNMT1,
DRG1, DYNC1H1, EBNA1BP2, EDC4, EEF1B2, EEF1D, EEF1E1, EEF2, EFTUD2, EIF2S1, EIF3A, EIF3B, EIF3C, EIF3D, EIF3E, EIF3I, EIF3K, EIF3L, EIF4A1, EIF4A3, EIF4E, EIF4G1, EIF4G2, EIF4H, ELAVL1,
EMD, ENO1, EPN1, EPRS1, EPS15, EPS15L1, ERLIN1, ESD, ESYT1, ETF1, FARSB, FASN, FBL, FERMT3, FKBP4, FLNA, FLNC, FLOT1, FSCN1, FUBP1, FUBP3, FUS, G3BP1, GALK1, GANAB,
GAPDH, GART, GCN1, GLRX3, GMDS, GMPS, GNAI3, GNB1L, GOLGA7, GP1BB, GRB2, GSTK1, GSTP1, GTF2B, H1-10, H1-4, H1-5, H2BC13, H3-4, H4C6, HADHA, HBA2, HBE1, HBG1, HBG2,
HBZ, HEATR1, HIP1, HIP1R, HK2, HMGA1, HMGB1, HMGB2, HMOX1, HNRNPA0, HNRNPA1, HNRNPA2B1, HNRNPA3, HNRNPAB, HNRNPC, HNRNPD, HNRNPDL, HNRNPF, HNRNPH1, HNRNPH3, HNRNPK, HNRNPL, HNRNPM, HNRNPR, HNRNPU,
HP1BP3, HSD17B10, HSP90AA1, HSP90AB1, HSPA1B, HSPA5, HSPA8, HSPA9, HSPB1, HSPD1, HSPE1, IARS1, IGF2BP1, IGF2BP2, IGF2R, IGHG1, ILF2, ILF3, IMMT, INPPL1, IPO5, IPO7, IQGAP1, IST1, ITGA4,
ITGA5, ITGB1, ITSN2, KHSRP, KIDINS220, KIF2C, KPNA2, KRT1, KRT10, KRT16, KRT18, KRT19, KRT2, KRT6A, KRT8, LARP1, LARS1, LDHA, LDHB, LGALS1, LMNA, LMNB1, LONP1, LRPPRC, LRRC59,
LSM3, LYPLA1, MACF1, MACROD1, MACROH2A1, MAP4, MAPK1, MARS1, MATR3, MAX, MBNL1, MCM2, MCM3, MCM5, MCM6, MCM7, MDH2, MDN1, MEMO1, MIF, MRPL19, MRPS23, MRTO4, MSN, MTHFD1,
MTREX, MYBBP1A, MYH10, MYH9, MYL4, MYL6, MYO18A, NAA15, NAA38, NACA, NAPA, NAT10, NDUFA2, NDUFS1, NDUFS3, NEDD8, NONO, NOP56, NPM1, NQO1, NSUN2, NTPCR, NUCLEOLIN, NUDC, NUDT21,
NUP155, NUP188, NUP205, NUP210, NUP214, NUP93, ORM1, PABPC1, PABPC4, PAFAH1B3, PAICS, PARP1, PCBP1, PCBP2, PCM1, PCMT1, PDCD10, PDCD6IP, PDHA1, PES1, PFDN2, PFKP, PFN1, PGAM5, PHB2,
PHF5A, PHGDH, PI4KA, PICALM, PIK3R2, PIN1, PKM, PLEC, PMVK, PNP, PPA1, PPIA, PPID, PPIH, PPIL1, PPP1CA, PPP1CB, PPP1CC, PPP2R1A, PPT1, PRDX2, PRDX3, PRDX6, PRKDC, PRMT1,
PRMT5, PRPF3, PRPF8, PRRC2C, PSMA1, PSMA3, PSMA4, PSMA5, PSMA6, PSMA7, PSMB1, PSMB2, PSMB6, PSMC5, PSMC6, PSMD11, PSMD12, PSMD13, PSMD2, PSMD3, PSMD9, PSME3, PTBP1, PTGES3, PTPN11,
PTPN23, PUM1, PYCR1, QARS, QKI, RAB10, RAB35, RAB5C, RAC1, RAC2, RACK1, RALY, RAN, RANBP1, RAP1B, RAP2B, RARS1, RAVER1, RBM14, RBM3, RBM4, RBMX, RCC1, RCC2, RFC4,
RPA1, RPL10, RPL10A, RPL11, RPL12, RPL13, RPL13A, RPL14, RPL15, RPL17, RPL18, RPL18A, RPL19, RPL21, RPL22, RPL23A, RPL26, RPL27A, RPL28, RPL3, RPL30, RPL31, RPL32, RPL35, RPL36,
RPL38, RPL4, RPL5, RPL6, RPL7, RPL7A, RPL8, RPLP0, RPS10, RPS11, RPS13, RPS14, RPS15A, RPS16, RPS18, RPS19, RPS2, RPS20, RPS21, RPS23, RPS24, RPS25, RPS26, RPS27, RPS28,
RPS3, RPS3A, RPS4X, RPS5, RPS6, RPS7, RPS8, RPS9, RPSA, RSL1D1, RUVBL2, S100A7, S100A8, SAR1B, SARS1, SART3, SCAP, SCRIB, SDCBP, SDHA, SDHB, SEC24C, SEC31A, SEC61B, SEPTIN7,
SF1, SF3B3, SFPQ, SLC25A5, SLC2A1, SLIRP, SMARCA4, SMARCA5, SMCHD1, SND1, SNRNP200, SNRNP70, SNRPA1, SNRPD1, SNRPD2, SNRPD3, SNRPF, SNU13, SNX3, SPTBN1, SRM, SRP14, SRP9, SRSF1, SRSF6,
SRSF9, SSRP1, STAT5B, STMN1, STOM, STON2, SUMO1, SYK, SYNCRIP, TAGLN2, TARDBP, TARS1, TBC1D15, TCERG1, TCP1, TFAM, TFRC, TIA1, TIAL1, TLN1, TMPO, TNPO1, TOMM34, TOP1, TOP2A,
TRAP1, TRIM28, TTC9C, TTLL12, TUBB, TUBB4B, TUBB6, TXN, U2AF2, UBAP2L, UBC, UBE2M, UBE2NL, UBL5, UBR4, UCK2, UPF1, UTP18, VAMP8, VAPA, VARS1, VASP, VCAM1, VCL, VCP,
VDAC1, VDAC2, VIM, VTA1, WDR36, XPO1, XPO5, XRCC5, XRCC6, YARS1, YBX1, YES1, YTHDF2, YWHAB, YWHAE, YWHAG, YWHAZ, ZYX

Gene set: BLVRB
biliverdin reductase B. The final step in heme metabolism in mammals is catalyzed by the cytosolic biliverdin reductase enzymes A and B (EC 1.3.1.24).[supplied by OMIM, Jul 2009] (NCBI Entrez Gene Database, 645)
Link: http://www.ncbi.nlm.nih.gov/gene/645
